Gene set: Igbo Ora virus envelope glycoprotein
Species: Homo sapiens
Database: Enrichr library Virus-Host PPI P-HIPSTer 2020
Set type: human proteins that interact, or are predicted to interact, with a virus or viral protein
Resource: http://phipster.org/

Genes (17):
- YWHAH (tyrosine 3-monooxygenase/tryptophan 5-monooxygenase activation protein eta)
- STAT3 (signal transducer and activator of transcription 3)
- B2M (beta-2-microglobulin)
- ATM (ATM serine/threonine kinase)
- LILRB1 (leukocyte immunoglobulin like receptor B1)
- ITGA4 (integrin subunit alpha 4)
- SRC (SRC proto-oncogene, non-receptor tyrosine kinase)
- YWHAB (tyrosine 3-monooxygenase/tryptophan 5-monooxygenase activation protein beta)
- VCAM1 (vascular cell adhesion molecule 1)
- YWHAE (tyrosine 3-monooxygenase/tryptophan 5-monooxygenase activation protein epsilon)
- BRCA1 (BRCA1 DNA repair associated)
- YWHAQ (tyrosine 3-monooxygenase/tryptophan 5-monooxygenase activation protein theta)
- GRB2 (growth factor receptor bound protein 2)
- YWHAG (tyrosine 3-monooxygenase/tryptophan 5-monooxygenase activation protein gamma)
- FN1 (fibronectin 1)
- STAT1 (signal transducer and activator of transcription 1)
- YWHAZ (tyrosine 3-monooxygenase/tryptophan 5-monooxygenase activation protein zeta)
